Factor: Cdk12 (Cyclin-dependent kinase 12)
Species: Drosophila melanogaster
Database: ChIP-Atlas target genes
Method: ChIP-seq peaks within 1 kb of the transcription start site, averaged over public experiments; at most 1,000 genes are listed

Genes ranked by mean peak score (163):
ORY, CG43711, Ste12DOR, CG17698, Ubi-p63E, CG3566, ush, Hsp26, SteXh:CG42398, Hsp23, Muc30E, CG31279, Ccz1, shot, Ste:CG33247, Ste:CG33237, Hsp70Ba, Muc26B, Ppa, CG14966, alphaTub84B, Tailor, CG1142, CG4461, Hsp70Bb,
kek4, His2B:CG33868, His2A:CG33865, His2A:CG33862, His2A:CG33850, His2A:CG33847, His2A:CG33844, His2A:CG33841, His2A:CG33838, His2A:CG33835, His2A:CG33832, CG45766, CG45764, oaf, glec, Ste:CG33243, Ste:CG33239, Ste:CG33238, Slh, emc, CG44774, Ste:CG33236, His2B:CG33904, His2B:CG33898, His2B:CG33896,
His2B:CG33894, His2B:CG33892, His2B:CG33890, His2A:CG33808, CG6785, CG6770, beta-Man, IntS6, Rtel1, CG33229, Df31, His2B:CG33910, His2B:CG33908, His2B:CG33906, His2B:CG33902, His2B:CG33900, His2B:CG33888, His2B:CG33886, His2B:CG33884, His2B:CG33882, His2B:CG33880, His2B:CG33878, His2B:CG33876, His2B:CG33874, His2B:CG33872,
His2B:CG33870, Lrch, CLIP-190, nkd, chinmo, Hsp27, CG31038, His4:CG33909, His4:CG33905, His4:CG33903, His4:CG33901, His4:CG33889, His4:CG33887, His4:CG33885, His4:CG33883, His4:CG31611, His3:CG33866, His3:CG33863, His3:CG33860, His3:CG33857, His3:CG33854, His3:CG33851, His3:CG33848, His3:CG33845, His3:CG33842,
His3:CG33839, His3:CG33836, His3:CG33833, His3:CG33830, His3:CG33827, His3:CG33824, His3:CG33821, His3:CG33818, His3:CG33815, His3:CG33812, His3:CG33809, His3:CG33806, His3:CG33803, His3:CG31613, smash, cact, Pgk, Bacc, mub, betaTub56D, PAN3, CG7744, CG32486, Ste:CG33246, nahoda,
CG34021, Fntb, kuz, Zasp52, His2B:CG17949, His1:CG33813, His1:CG31617, B4, p38b, ome, ctp, CG9008, CG12863, Ugt303B3, cindr, Hsp70Ab, Hsp70Aa, CG8026, CG45085, fz2, Maf1, tai, spin, bun, Mitf,
Ste:CG33245, Ste:CG33244, Rgk2, DnaJ-1, E(spl)mbeta-HLH, RpL41, Pdk1, NaCP60E, IP3K1, Prx6c, CenG1A, tud, Uba1
